# ZNF277 (zinc finger protein 277)

Organism: Homo sapiens
Source: ChEA3 tissue library, skin
Content: genes co-expressed with the factor in samples of this tissue

Co-expressed genes (300):
ARSK, MTND3P25, RP4-657E11.10, SOCS5P3, MRPS18C, ST7L, TIPIN, INKA2, HMGB3P20, STRADA, RP11-586D5.3, MTCO2P22, MRPS31P2, GNB5, AMD1P2, MTCO1P6, AC013470.8, AC098614.1, MTCYBP19, RPL29P33, DAP3P2, SLC25A15, PHF11, MTND4P6, RP4-604A21.1,
AC079248.1, NRM, RP11-420J11.1, FAM9B, FMO9P, RP11-849F2.10, CH17-125A10.1, Z97634.3, PSMD10P2, RPS26P3, RPS26P56, APOBEC3D, RPL12P41, USP29, MT2P1, AC013262.1, MTCO1P15, SMUG1, PA2G4P2, EEF1A1P31, NEUROD2, RP11-529J17.3, RPS8P3, RAB11FIP2, RP11-820K3.3,
AC022210.2, RPS7P4, ATAD3C, FCRL2, AC006509.7, RP4-612B15.2, RP11-454L9.2, PWP1, SLC19A4P, RP5-1063M23.3, RPL26L1, PACRG, RP11-196I18.3, OSBP, THYN1, PPM1D, GTF2H2B, GPR26, GOLGA8M, GSTA4, HMGN2P46, AMD1P4, OR1AB1P, AC024060.1, B3GNT6,
IFITM9P, TXK, ACBD6, BNIP3P27, SNX29P1, QRSL1, VPS45, SEPTIN14P8, ADAMTS14, FAM177A1, XKR5, ZNF292, AC108039.1, RP11-74B21.1, SMIM30, RHCE, IPO4, ZNF90P3, AL355480.3, TMC1, RP11-846F4.6, SLC60A1, TFF2, RPS24P18, AC092933.4,
RP11-333E13.4, AC111200.2, PRR34, SLC36A2, LDHBP1, SLC25A32, PIAS3, STK32C, TPST2, RP13-130D24.1, BORCS7, MTCO1P2, EHD3, RPS24P8, MED15P9, SUMO1, MPRIPP1, MPIG6B, BNIP3P28, AC010886.2, RPL10AP2, CEP76, ITGAD, CTC-281F24.3, RTF1,
MED10, MTND4LP30, RP11-367G18.2, CDH17, MTCO1P53, FAM229B, ZCWPW2, HVCN1, CELP, RP11-359M6.2, ITGA2B, TLL2, PINLYP, MTATP6P2, RPS26P13, PLA2G10, RP11-791G16.2, RAD52, INSC, AL360294.1, ELAC1, NDST4, IGHVII-23-1, AC004076.7, FUT2BP,
PDE6B, MYT1L, AP3S2, CARF, KLRK1, EMC7, DMRT1, AC009977.1, RINL, MTND4P35, SNRNP27, LINC03042, RPSAP74, LRRC37A9P, IARS2P1, AC008171.1, FAM231D, MPND, NPY6RP, SURF1, CH17-184J24.1, ETAA1, CCDC198, PRELID3A, RP11-74M13.4,
KLK2, CTB-167G5.6, VMAC, ABCA17P, RP3-499B10.3, UBE2Q2P2, HDX, RP11-804M7.1, TNFRSF17, RPL5P18, ANKRD30BP2, RAB13, AC016712.1, IL10, CRIPTO3, RP11-296O14.2, CIROZ, KCNG4, SULT2A1, TTC16, PLA2G7, DNAJC8, PET100, RP11-229P13.2, GTF2H2C,
RP11-58E21.1, PRAM1, RP11-345J13.1, NPM1P40, EEF1A1P2, SCOCP1, ZNF835, ZNF626, SENP7, TPTE2P2, FUT9, SMIM5, CA1, AC008132.13, UROD, RP11-64C12.3, CWC15, MTND1P10, EMC3-AS1, RP11-33B1.1, LRRC69, APOC1P1, RFPL3S, KCTD19, CTD-2245F17.3,
HAMP, NADK2, FRG2C, RP11-401N16.2, DYDC1, AC012493.1, ZC3HC1, EIF5AL1, RP11-325O24.5, NLRP12, TFR2, LL22NC03-80A10.6, EIF3EP2, PGAM1P5, PIWIL1, MCOLN2, RP1-296G17.3, BMPR1B, WDR31, HMGB1P39, RPL12P44, SGK3, SIGLEC14, PHPT1, PRND,
MTCO2P2, RHBG, CEACAM22P, SHC1P2, CYP1A2, NCR1, BEND2, CLCN3P1, ABHD18, CDHR4, FXR1, GGPS1, SLC13A4, KLB, TMEM169, MTATP8P1, TMEM105, AC006042.8, SLC11A1, RPL21P135, ZNF283, RP11-364B6.2, RP11-369K16.1, TASL, RPS18P12,
CTD-2521M24.4, FAM204A, LRRC49, PCDHB19P, SBSPON, USP9YP4, CCNT2, MEFV, MSANTD1, KAT6B, AC091492.2, KCP, INGX, RP11-467L13.5, CLEC3A, TBCK, TATDN3, DNM1P46, WDR97, HNRNPA1P3, CYP4F62P, CYP3A43, GSTT4, MTCO3P21, RP11-1110J8.1
